Organism: Drosophila melanogaster
Source: Alliance of Genome Resources curated wild-type expression

Genes expressed here (4):
- dimm (dimmed): (third instar larval stage, RNA in situ) PMID:16870731; (third instar larval stage, immunohistochemistry) PMID:16870731
- Vmat (Vesicular monoamine transporter): (third instar larval stage, immunohistochemistry) PMID:15849736
- SerT (Serotonin transporter): (third instar larval stage, RNA in situ) PMID:21314480; (third instar larval stage, immunohistochemistry) PMID:21314480
- Ddc (Dopa decarboxylase): (wandering third instar larval stage, in situ reporter) PMID:16168982

Structure: larval serotonergic LP1 neuron
Serotonergic LP neuron of the larva. It has a cell body located in the mid-lateral region, at the optic lobe margin and an axon that crosses the midline (Valles and White, 1988). It has medial projections to the basolateral brain area (Huser et al., 2012).
Identifier: FBbt:00110944
Synonyms: larval serotonergic LP1 neuron 1; larval serotonergic LP1-1 neuron
Parent terms: is a serotonergic LP1 neuron; is a larval serotonergic neuron; is a larval CNS neuron
